# calcium ion transmembrane import into cytosol

Organism: Mus musculus
Source: Gene Ontology annotations
Aspect: biological process
Evidence codes: IBA biological aspect of ancestor; IEA electronic annotation; IMP mutant phenotype; ISO sequence orthology; ISS sequence or structural similarity

A process in which a calcium ion is transported from one side of a membrane to the other into the cytosol by means of some agent such as a transporter or pore.

Genes annotated directly (7):
- Cacna1c (calcium channel, voltage-dependent, L type, alpha 1C subunit): involved in, IEA
- Ccn2 (cellular communication network factor 2): involved in, ISO
- Grin1 (glutamate receptor, ionotropic, NMDA1 (zeta 1)): involved in, ISO
- Grin2b (glutamate receptor, ionotropic, NMDA2B (epsilon 2)): involved in, ISS; ISO
- Ryr2 (ryanodine receptor 2, cardiac): acts upstream of or within, IMP PMID:17431507
- Selenon (selenoprotein N): involved in, IMP PMID:32661288
- Trpa1 (transient receptor potential cation channel, subfamily A, member 1): involved in, IBA; ISO; IEA

Genes annotated directly: involved in, ISS; IEA; ISO (4):
Grin2c, Grin2d, Trpm2, Grin2a

Further genes annotated to more specific terms (80):
- Itpr1 (inositol 1,4,5-trisphosphate receptor 1)
- Htr2b (5-hydroxytryptamine (serotonin) receptor 2B)
- Cacnb3 (calcium channel, voltage-dependent, beta 3 subunit)
- Slc24a4 (solute carrier family 24 (sodium/potassium/calcium exchanger), member 4)
- Ptprc (protein tyrosine phosphatase receptor type C)
- Glp1r (glucagon-like peptide 1 receptor)
- Plcb1 (phospholipase C, beta 1)
- Fkbp1b (FK506 binding protein 1b)
- Cacna1g (calcium channel, voltage-dependent, T type, alpha 1G subunit)
- Cacna1i (calcium channel, voltage-dependent, alpha 1I subunit)
- Plcg1 (phospholipase C, gamma 1)
- Slc24a2 (solute carrier family 24 (sodium/potassium/calcium exchanger), member 2)
- Trpv2 (transient receptor potential cation channel, subfamily V, member 2)
- Ghitm (growth hormone inducible transmembrane protein)
- Trpv1 (transient receptor potential cation channel, subfamily V, member 1)
- Itpr2 (inositol 1,4,5-triphosphate receptor 2)
- Ero1a (endoplasmic reticulum oxidoreductase 1 alpha)
- Gp1ba (glycoprotein 1b, alpha polypeptide)
- Trpm1 (transient receptor potential cation channel, subfamily M, member 1)
- P2rx7 (purinergic receptor P2X, ligand-gated ion channel, 7)
- Itpr3 (inositol 1,4,5-triphosphate receptor 3)
- Htr2c (5-hydroxytryptamine (serotonin) receptor 2C)
- Ccl19 (C-C motif chemokine ligand 19)
- Cacna1d (calcium channel, voltage-dependent, L type, alpha 1D subunit)
- Ryr3 (ryanodine receptor 3)
- Mcoln1 (mucolipin 1)
- Trdn (triadin)
- Cacna1f (calcium channel, voltage-dependent, alpha 1F subunit)
- Fkbp1a (FK506 binding protein 1a)
- Cacna1a (calcium channel, voltage-dependent, P/Q type, alpha 1A subunit)
- Trpv5 (transient receptor potential cation channel, subfamily V, member 5)
- Plch1 (phospholipase C, eta 1)
- Itgav (integrin alpha V)
- Gp5 (glycoprotein 5 platelet)
- Lck (lck proto-oncogene, Src family tyrosine kinase)
- Letm1 (leucine zipper-EF-hand containing transmembrane protein 1)
- Slc8a2 (solute carrier family 8 (sodium/calcium exchanger), member 2)
- Ccl3 (C-C motif chemokine ligand 3)
- Slc8a3 (solute carrier family 8 (sodium/calcium exchanger), member 3)
- Plcl2 (phospholipase C-like 2)
- Fasl (Fas ligand)
- Cacna1b (calcium channel, voltage-dependent, N type, alpha 1B subunit)
- Tmem65 (transmembrane protein 65)
- Ccr7 (C-C motif chemokine receptor 7)
- Plch2 (phospholipase C, eta 2)
- Plcl1 (phospholipase C-like 1)
- Nol3 (nucleolar protein 3 (apoptosis repressor with CARD domain))
- Ccl21a (C-C motif chemokine ligand 21 (serine))
- Cherp (calcium homeostasis endoplasmic reticulum protein)
- Ccr5 (C-C motif chemokine receptor 5)
- Trpv3 (transient receptor potential cation channel, subfamily V, member 3)
- Tmem38b (transmembrane protein 38B)
- Plcg2 (phospholipase C, gamma 2)
- Xcl1 (chemokine (C motif) ligand 1)
- Ddit3 (DNA-damage inducible transcript 3)
- Plcb3 (phospholipase C, beta 3)
- Ccl21b (C-C motif chemokine ligand 21B (leucine))
- Ryr1 (ryanodine receptor 1, skeletal muscle)
- Slc8a1 (solute carrier family 8 (sodium/calcium exchanger), member 1)
- Tpcn2 (two pore segment channel 2)
- Drd2 (dopamine receptor D2)
- Plcb2 (phospholipase C, beta 2)
- Tmem38a (transmembrane protein 38A)
- F2r (coagulation factor II thrombin receptor)
- Trpv6 (transient receptor potential cation channel, subfamily V, member 6)
- Pkd2 (polycystin 2, transient receptor potential cation channel)
- Trpv4 (transient receptor potential cation channel, subfamily V, member 4)
- Xcr1 (chemokine (C motif) receptor 1)
- Pawr (pro-apoptotic WT1 regulator)
- Htr2a (5-hydroxytryptamine (serotonin) receptor 2A)
- Gp1bb (glycoprotein Ib, beta polypeptide)
- Fgf2 (fibroblast growth factor 2)
- Cacna1e (calcium channel, voltage-dependent, R type, alpha 1E subunit)
- Gp9 (glycoprotein 9 platelet)
- Ibtk (inhibitor of Bruton agammaglobulinemia tyrosine kinase)
- Cacna2d1 (calcium channel, voltage-dependent, alpha2/delta subunit 1)
- Slc8b1 (solute carrier family 8 (sodium/lithium/calcium exchanger), member B1)
- Plce1 (phospholipase C, epsilon 1)
- Cacna1s (calcium channel, voltage-dependent, L type, alpha 1S subunit)
- Flna (filamin, alpha)

Identifier: GO:0097553
Parent terms: is a calcium ion transmembrane transport
Child terms with annotated genes: release of sequestered calcium ion into cytosol (60); calcium ion transport into cytosol (10); calcium ion import across plasma membrane (20)
